Gene set: 19805619-TableS3
Species: Homo sapiens
Database: Harmonizome dataset GeneSigDB Published Gene Signatures
Study: PMID:19805619
Link: http://genesigdb.org/genesigdb/signaturedetail.jsp?signatureId=19805619-TableS3
Set type: PubMedID
Association: gene-PubMedID associations by PubMedID of publication reporting gene signature
Measurement: association by data aggregation

Genes (127):
GZMH, FNDC3A, RSL1D1, MAT2A, INTS10, IPO7, WDR43, KCTD15, GLMN, CNBP, UBXN4, PRMT1, NAPSA, IL10RA, PPAN, ERO1A, PRR13, HMGA1, GCSH, SQSTM1, OSBPL9, TRIM29, PRKCSH, HILPDA, APOBEC3B,
RBM17, ASRGL1, RDH11, RGS12, DENND2B, GPR87, NFE2L2, HSP90AA1, IL10, CTNND2, GPBP1, EPSTI1, FAM204A, RASSF1, PHB1, UBR1, RPA2, TRIB3, CDK8, PROCR, PTPRS, TPM1, EPHB4, TLN2, FAM107B,
REPS1, ANXA2, MYO1E, CARTPT, CCT3, RANBP1, ADAM8, CACYBP, FASN, SHROOM3, NECTIN1, CDC6, FBXO34, PMFBP1, IMP3, PPAT, MYC, PGK1, PIM2, PRF1, LGALS1, PNP, SESN1, DKC1, POLR2C,
PARP16, LILRB4, NABP1, SON, DCLK2, PLXND1, WDR82, MATR3, PAK1IP1, HSPA8, RIF1, GRHPR, MCM6, SIRT6, SAT1, NRXN2, CYP4F2, HSPA5, USP10, B4GALNT2, IFT46, EMC8, COX7A2L, ANXA5, DDIT3,
MLLT10, TUBA4A, SPP1, CPLANE1, MIB2, TMSB4X, CSN1S1, JUN, ISG20, ATAD3A, ORC6, GUSB, CA5B, CYBA, FNBP1, SARS1, DUSP6, APEX1, ACAT2, PPID, BSG, VRK1, TXK, MTSS1, HMOX1,
GTF2A1, PSMD7
